Transcription factor: PRPF4 (pre-mRNA splicing tri-snRNP complex factor PRPF4)
Species: Homo sapiens
Database: TransmiR v3, ChIP-seq

Level 1: binding at a predicted promoter (39):
- hsa-mir-3202-1
- hsa-mir-663a
- hsa-mir-1248
- hsa-mir-10392
- hsa-mir-5188
- hsa-mir-10396b
- hsa-mir-10396a
- hsa-mir-4530
- hsa-mir-1302-10
- hsa-mir-6724-2
- hsa-mir-10394
- hsa-mir-6724-1
- hsa-mir-5690
- hsa-mir-4508
- hsa-mir-3138
- hsa-mir-4758
- hsa-mir-1244-1
- hsa-mir-30d
- hsa-mir-30b
- hsa-mir-3143
- hsa-mir-6777
- hsa-mir-6724-3
- hsa-mir-3190
- hsa-mir-6501
- hsa-mir-5087
- hsa-mir-5693
- hsa-mir-3128
- hsa-mir-33b
- hsa-mir-3648-2
- hsa-mir-4444-1
- hsa-mir-10401
- hsa-mir-3188
- hsa-mir-6859-2
- hsa-mir-1302-2
- hsa-let-7i
- hsa-mir-3912
- hsa-mir-3648-1
- hsa-mir-4754
- hsa-mir-6724-4

Level 2: binding at a promoter supported by high-throughput data (60):
hsa-mir-106b, hsa-mir-1255b-2, hsa-mir-1292, hsa-mir-1302-11, hsa-mir-1304, hsa-mir-1306, hsa-mir-142, hsa-mir-17, hsa-mir-18a, hsa-mir-19a, hsa-mir-19b-1, hsa-mir-20a, hsa-mir-25, hsa-mir-3064, hsa-mir-30c-1, hsa-mir-30e, hsa-mir-3121, hsa-mir-3153, hsa-mir-3193, hsa-mir-320a, hsa-mir-3614, hsa-mir-3618, hsa-mir-3651, hsa-mir-3652, hsa-mir-3658,
hsa-mir-3677, hsa-mir-3680-2, hsa-mir-3917, hsa-mir-4449, hsa-mir-4459, hsa-mir-4485, hsa-mir-4639, hsa-mir-4651, hsa-mir-4666a, hsa-mir-4751, hsa-mir-4761, hsa-mir-4779, hsa-mir-5047, hsa-mir-548d-1, hsa-mir-581, hsa-mir-593, hsa-mir-612, hsa-mir-628, hsa-mir-636, hsa-mir-6514, hsa-mir-6515, hsa-mir-6728, hsa-mir-6807, hsa-mir-6816, hsa-mir-6832,
hsa-mir-6835, hsa-mir-6850, hsa-mir-6859-1, hsa-mir-6859-3, hsa-mir-7-1, hsa-mir-7111, hsa-mir-7705, hsa-mir-92a-1, hsa-mir-93, hsa-mir-940
